Organism: Homo sapiens
Source: TFLink, small- and large-scale evidence

Targets (1):
TIMM44

Transcription factor: RPA2 (replication protein A2)
